# double-strand break repair

Organism: Schizosaccharomyces pombe
Source: Gene Ontology annotations
Aspect: biological process
Evidence codes: EXP inferred from experiment; IBA biological aspect of ancestor; IEA electronic annotation; IGI genetic interaction; IMP mutant phenotype; ISS sequence or structural similarity; NAS non-traceable author statement

The repair of double-strand breaks in DNA via homologous and nonhomologous mechanisms to reform a continuous DNA helix.

Genes annotated directly (17):
- arp8 (Ino80 complex subunit Arp8): involved in, IBA
- brc1 (BRCT domain protein Brc1): involved in, EXP PMID:30348841; IBA
- dbl2 (DNA recombination protein Dbl2): involved in, IMP (happens during mitotic cell cycle) PMID:27304859; IBA
- eme1 (Holliday junction resolvase subunit Eme1): involved in, IMP PMID:11719193; IBA
- fum1 (fumarate hydratase): involved in, ISS
- hta1 (histone H2A alpha): involved in, EXP PMID:30348841; IEA
- hta2 (histone H2A beta): involved in, EXP PMID:30348841; IEA
- mre11 (Mre11 nuclease): involved in, NAS PMID:22705791; IMP PMID:7885834; IEA
- mus81 (Holliday junction resolvase subunit Mus81): involved in, IMP PMID:11719193; IEA
- nbs1 (Mre11 complex BRCT domain subunit Nbs1): involved in, IGI with mre11 PMID:12944481; NAS PMID:22705791; IEA
- nse5 (Smc5-6 complex non-SMC subunit Nse5): involved in, EXP PMID:30348841
- nse6 (Smc5-6 complex non-SMC subunit Nse6): involved in, EXP PMID:30348841
- pxd1 (protein Pdx1): involved in, IMP PMID:32692737
- rad21 (mitotic cohesin complex non-SMC subunit Rad21): involved in, IMP PMID:1480481
- rad50 (DNA repair protein Rad50): involved in, NAS PMID:22705791; IEA; IBA
- tel1 (ATM checkpoint kinase): involved in, IBA
- xlf1 (XRCC4-like factor xlf1): involved in, IMP (happens during mitotic G1 phase) PMID:17151234; IEA

Genes annotated directly: involved in, IEA (5):
smc5, rad16, SPOM_SPAC824.03C, swi10, dna2

Shown not to apply (1):
- exo5 (mitochondrial single stranded DNA specific 5'-3' exodeoxyribonuclease Exo5.2;single-strand DNA-specific 5'-3' exodeoxyribonuclease Exo5): involved in, IGI with rad2 PMID:31563844

Complexes and other annotated entities (1):
- MRN double-strand break repair complex: involved in, NAS PMID:22705791

Further genes annotated to more specific terms (71):
sld5, rad54, ctp1, ddb1, mcm3, rad55, exo1, dss1, mcm2, mcm4, pku70, ssb3, rad57, mus7, irc20, mcm7, rad51, dmc1, rrp2, nse2, swi5, rmi1, fbh1, slx1, slx4,
pst3, ssb2, smc6, mis4, fan1, sld3, cdc45, fml2, htb1, nse1, mcm6, rev3, rad52, pso2, wdr70, rec12, SPOM_SPAC12G12.16C, drc1, mcm5, pku80, pol4, pnk1, rqh1, fft3, rti1,
hus1, xrc4, pph3, ssb1, cdc24, rad60, rdh54, fft2, hsk1, fml1, mhf2, mhf1, nse3, nse4, sfr1, bun107, psf2, lig4, rrp1, rlp1, fft1

Identifier: GO:0006302
Parent terms: is a DNA repair
Child terms with annotated genes: double-strand break repair via homologous recombination (69); DNA double-strand break processing (11); double-strand break repair via nonhomologous end joining (13); double-strand break repair via single-strand annealing (5); mitochondrial double-strand break repair (1); double-strand break repair involved in meiotic recombination (5)
